GO term: glial cell growth
Species: Mus musculus
Database: Gene Ontology annotations
Description: Growth of glial cells, non-neuronal cells that provide support and nutrition, maintain homeostasis, form myelin, and participate in signal transmission in the nervous system.
Identifier: GO:0042065
Parent terms: is a developmental cell growth; part of gliogenesis
Aspect: biological process
Evidence codes: IMP mutant phenotype

Genes annotated directly (1):
- Prickle1 (prickle planar cell polarity protein 1): involved in, IMP PMID:23420014
